spiral prominence
Mus musculus, Alliance of Genome Resources curated wild-type expression

Identifier: EMAPA:35799
Parent terms: part of cochlear duct
Aspect: anatomical structure

Genes expressed here (10):
- Gata3un (Gata3 upstream neighbor): (TS27, RNA in situ) PMID:28819115
- Ca11 (carbonic anhydrase 11): (TS28, RNA in situ) PMID:23233153
- Trpc3 (transient receptor potential cation channel, subfamily C, member 3): (TS28, immunohistochemistry) PMID:20229053
- Itga3 (integrin alpha 3): (TS28, immunohistochemistry) PMID:11891657
- Ca13 (carbonic anhydrase 13): (TS28, RNA in situ) PMID:23233153; (TS27, RNA in situ) PMID:23233153
- Mirc35hg (microRNA cluster 35, host gene): (TS27, RNA in situ) PMID:28819115
- Slc26a4 (solute carrier family 26, member 4): (TS27, RNA in situ) PMID:23233153; (TS28, RNA in situ) PMID:23233153; 1 more
- Otogl (otogelin-like): (TS27, immunohistochemistry) PMID:23122586; (TS27, RNA in situ) PMID:23122586
- Ca12 (carbonic anhydrase 12): (TS27, RNA in situ) PMID:23233153; (TS28, RNA in situ) PMID:23233153
- Malat1 (metastasis associated lung adenocarcinoma transcript 1 (non-coding RNA)): (TS27, RNA in situ) PMID:28819115
